Disease: Biotinidase Deficiency
Species: Homo sapiens
Database: DisGeNET, all sources
UMLS: C0220754
Class: Disease or Syndrome

Score 0.3 or more (1):
BTD

Score below 0.1, mostly text-mined (5):
- ACY1 (aminoacylase 1)
- CHML (CHM like Rab escort protein)
- HLCS (holocarboxylase synthetase)
- NBN (nibrin)
- NME1 (NME/NM23 nucleoside diphosphate kinase 1)
